# PD229810

Organism: Homo sapiens
Source: Probes & Drugs

Targets (5):
- RAB9A (RAB9A, member RAS oncogene family): biochemical pActivity 5.55
- RORC (RAR related orphan receptor C): biochemical pActivity 4.5
- SKA: biochemical pActivity 5.5
- UCHL1 (ubiquitin C-terminal hydrolase L1): biochemical pActivity 5.54
- UCHL3 (ubiquitin C-terminal hydrolase L3): biochemical pActivity 4.74
